Organism: Homo sapiens
Source: Probes & Drugs

Targets (5):
- CDKL5 (cyclin dependent kinase like 5): inhibitor; biochemical pActivity 5.81
- MAPK14 (mitogen-activated protein kinase 14): inhibitor; biochemical pActivity 7.72
- MAPK9 (mitogen-activated protein kinase 9): inhibitor; biochemical pActivity 5.82
- MAPK10 (mitogen-activated protein kinase 10): inhibitor; biochemical pActivity 5.9
- MAPKAPK2 (MAPK activated protein kinase 2): inhibitor; biochemical pActivity 7.26

Compound: RO3311017-001
